Set: farmer's lung
Species: Homo sapiens
Database: Harmonizome dataset DISEASES Text-mining Gene-Disease Association Evidence Scores
Description: An extrinsic allergic alveolitis which is induced by the inhalation of spores (Aspergillus sp and thermophilic actinomycetes) in dust from moldy hay or straw. It is characterized by sudden onset, fever, cough, expectoration, and breathlessness. (Human Disease Ontology, DOID_14453)
Set type: disease
Association: gene-disease associations from automated text-mining of biomedical literature
Measurement: association by text-mining

Genes (31):
EAPP, CD79A, SLC7A4, LYZ, PPT2, FLNC, ZFPM1, FN1, PRKD1, CD4, IL2RA, MS4A2, IL2, IL1A, MYD88, SRI, HLA-DPB1, TNF, PI3, CCL3, TES, MUC1, CTRL, PKD1P6, ALB,
LTA, GATA3, PKD1, CSF2, CCL2, GGT2P
